Disease: cerebellar ataxia type 42
Species: Xenopus laevis
Database: Alliance of Genome Resources disease annotations
Description: An autosomal dominant cerebellar ataxia characterized by gait instability, dysarthria, nystagmus, and saccadic pursuits with variable age of onset and severity and slow progression that has material basis in heterozygous mutation of the CACNA1G gene on chromosome 17q21.
Identifier: DOID:0111742
Synonyms: CACNA1G-RELATED DISORDERS; SCA42; spinocerebellar ataxia 42; SPINOCEREBELLAR ATAXIA TYPE 42
Parent terms: is a autosomal dominant cerebellar ataxia
Evidence codes: IEA electronic annotation

Associated genes (2):
- cacna1g.L (calcium channel, voltage-dependent, T type, alpha 1G subunit L homeolog): implicated via orthology, IEA based on CACNA1G (Hsa)
- cacna1g.S (calcium channel, voltage-dependent, T type, alpha 1G subunit S homeolog): implicated via orthology, IEA based on CACNA1G (Hsa)
